Organism: Homo sapiens
Source: Gene Ontology annotations
Aspect: cellular component
Evidence codes: NAS non-traceable author statement

Genes annotated directly (6):
- DCP1B: part of, NAS PMID:24510189
- DCP2: part of, NAS PMID:24510189
- DDX6 (DEAD-box helicase 6): part of, NAS PMID:24510189
- EDC3: part of, NAS PMID:24510189
- EDC4: part of, NAS PMID:24510189
- XRN1 (5'-3' exoribonuclease 1): part of, NAS PMID:24510189

GO term: RNA decapping complex
A protein complex consisting of a Dcp1 regulatory subunit and a Dcp2 catalytic subunit that has mRNA cap binding activity and is involved in decapping of nuclear-transcribed mRNA.
Identifier: GO:0098745
Synonyms: Dcp1-Dcp2 complex
Parent terms: is a protein-containing complex
